GO term: IkappaB kinase complex
Species: Sus scrofa
Database: Gene Ontology annotations
Description: A trimeric protein complex that phosphorylates inhibitory-kappaB (I-kappaB) proteins. The complex is composed of two kinase subunits (alpha and beta) and a regulatory gamma subunit (also called NEMO). In a resting state, NF-kappaB dimers are bound to inhibitory IKB proteins, sequestering NF-kappaB in the cytoplasm. Phosphorylation of I-kappaB targets I-kappaB for ubiquitination and proteasomal degradation, thus releasing the NF-kappaB dimers, which can translocate to the nucleus to bind DNA and regulate transcription.
Identifier: GO:0008385
Synonyms: heterotrimeric IKK complex; IKK complex; trimeric IKK complex
Parent terms: is a serine/threonine protein kinase complex; part of cytosol
Aspect: cellular component
Evidence codes: IBA biological aspect of ancestor; IEA electronic annotation

Genes annotated directly (6):
- IKBKB (inhibitor of nuclear factor kappa B kinase subunit beta): part of, IBA
- TRIM40 (tripartite motif containing 40): part of, IEA
- IKBKG (inhibitor of nuclear factor kappa B kinase regulatory subunit gamma): part of, IBA
- ERC1 (ELKS/RAB6-interacting/CAST family member 1): part of, IEA
- IFIT5 (interferon induced protein with tetratricopeptide repeats 5): colocalizes with, IEA
- CHUK (component of inhibitor of nuclear factor kappa B kinase complex): part of, IBA; IEA
